PMC9085232-aging-14-204018-s001.xlsx-down OA Vs FNF-Unnamed 13
Homo sapiens, Enrichr library Rummagene signatures

Study: PMC9085232
Set type: gene sets mined from supplementary tables of open-access papers
Resource: https://rummagene.com/

Labelled down (9):
BUB1B CASK GADD45A LPP PCBP2 POLA2 TCOF1 TNFRSF19 WAC
